# neuron fate specification (GO:0048665)

Organism: Mus musculus
Source: miEAA, GO Annotations indirect mature

microRNAs (73):
mmu-miR-467f mmu-miR-466l-3p mmu-miR-466f-3p mmu-miR-466d-3p mmu-miR-452-3p mmu-miR-34a-3p mmu-miR-712-5p mmu-miR-145a-5p mmu-miR-202-5p mmu-miR-344e-3p mmu-miR-205-5p mmu-miR-130a-3p mmu-miR-301b-3p mmu-miR-202-3p mmu-miR-669f-3p mmu-miR-136-5p mmu-miR-466q mmu-miR-669m-3p mmu-miR-1948-3p mmu-miR-17-5p mmu-miR-292a-5p mmu-miR-582-5p mmu-miR-466i-3p mmu-miR-340-5p mmu-miR-34a-5p
mmu-miR-466a-3p mmu-miR-374b-5p mmu-miR-6902-3p mmu-miR-3065-5p mmu-miR-149-5p mmu-miR-467g mmu-miR-466n-3p mmu-miR-30e-5p mmu-miR-130b-3p mmu-miR-3100-5p mmu-miR-181a-5p mmu-miR-721 mmu-miR-1199-5p mmu-miR-450b-3p mmu-miR-5101 mmu-miR-3968 mmu-miR-344d-3p mmu-miR-124-3p mmu-miR-290a-5p mmu-miR-324-3p mmu-miR-329-3p mmu-miR-692 mmu-miR-672-5p mmu-miR-590-3p mmu-miR-7008-3p
mmu-miR-1929-5p mmu-miR-297b-3p mmu-miR-369-3p mmu-miR-3098-5p mmu-miR-466e-3p mmu-miR-186-5p mmu-miR-19b-3p mmu-miR-7026-3p mmu-miR-3473c mmu-miR-218-5p mmu-miR-182-5p mmu-miR-124-5p mmu-miR-26a-5p mmu-miR-343 mmu-miR-24-3p mmu-miR-223-3p mmu-miR-410-3p mmu-miR-669c-3p mmu-miR-3061-5p mmu-miR-362-3p mmu-miR-1958 mmu-miR-301a-3p mmu-miR-5107-5p
